phosphatidylcholine acyl-chain remodeling
Xenopus tropicalis, Gene Ontology annotations

Remodeling the acyl chains of phosphatidylcholine, through sequential deacylation and re-acylation reactions, to generate phosphatidylcholine containing different types of fatty acid acyl chains.

Identifier: GO:0036151
Synonyms: phosphatidylcholine acyl-chain remodelling
Parent terms: is a phosphatidylcholine metabolic process
Aspect: biological process
Evidence codes: IBA biological aspect of ancestor

Genes annotated directly (2):
- LOC101732347 (membrane-bound O-acyltransferase domain-containing protein 2-like): involved in, IBA
- mboat2 (membrane bound O-acyltransferase domain containing 2): involved in, IBA
